Organism: Homo sapiens
Source: Harmonizome dataset PID Pathways
Set type: pathway
Association: protein-pathway associations from curated pathways
Measurement: association by literature curation

Genes (33):
- AKT1 (AKT serine/threonine kinase 1)
- ARRB1 (arrestin beta 1)
- ARRB2 (arrestin beta 2)
- CBL (Cbl proto-oncogene)
- CXCL8 (C-X-C motif chemokine ligand 8)
- CXCR2 (C-X-C motif chemokine receptor 2)
- DNM1 (dynamin 1)
- DOCK2 (dedicator of cytokinesis 2)
- ELMO1 (engulfment and cell motility 1)
- FGR (FGR proto-oncogene, Src family tyrosine kinase)
- GNA14 (G protein subunit alpha 14)
- GNA15 (G protein subunit alpha 15)
- GNAI2 (G protein subunit alpha i2)
- GNB1 (G protein subunit beta 1)
- GNG2 (G protein subunit gamma 2)
- HCK (HCK proto-oncogene, Src family tyrosine kinase)
- LYN (LYN proto-oncogene, Src family tyrosine kinase)
- PDPK1 (3-phosphoinositide dependent protein kinase 1)
- PIK3CG (phosphatidylinositol-4,5-bisphosphate 3-kinase catalytic subunit gamma)
- PIK3R6 (phosphoinositide-3-kinase regulatory subunit 6)
- PLCB1 (phospholipase C beta 1)
- PLCB2 (phospholipase C beta 2)
- PLCB3 (phospholipase C beta 3)
- PLD2 (phospholipase D2)
- PPP2CA (protein phosphatase 2 catalytic subunit alpha)
- PPP2R1A (protein phosphatase 2 scaffold subunit Aalpha)
- PRKCA (protein kinase C alpha)
- PRKCG (protein kinase C gamma)
- RAB11A (RAB11A, member RAS oncogene family)
- RAB5A (RAB5A, member RAS oncogene family)
- RAB7A (RAB7A, member RAS oncogene family)
- RAC2 (Rac family small GTPase 2)
- VASP (vasodilator stimulated phosphoprotein)

Gene list: IL8- and CXCR2-mediated signaling events
Link: http://public.ndexbio.org/#/network/fe78e284-6193-11e5-8ac5-06603eb7f303
